Organism: Drosophila melanogaster
Source: FlyBase phenotype annotations (phenotypic class, or the anatomical structure affected)

Genes whose perturbation gives this phenotype (3):
- btd (buttonhead): btd<XG> PMID:7915837; btd<XG> PMID:28306063
- ems (empty spiracles): ems<btd.PS> (ectopic) PMID:10830964
- oc (ocelliless): oc<hs.PR> PMID:9676197

Phenotype: dorsolateral papilla
Papilla of the dorsolateral group of the terminal organ, on the head of the embryo/larva. It is located more laterally than the dorsomedial papilla, next to the spot sensillum of the dorsolateral group. This sensillum is innervated by one dendrite, which ends with a tubular body, indicative of mechanosensation, below the bud-shaped cuticle shaft (Rist and Thum, 2017).
Identifier: FBbt:00002679
Synonyms: DLP of MxSO; dorso-lateral papilla; dorsolateral papilla of the antennal sense organ; modified papilla of dorso-lateral group of terminal organ; modified papillum; modified sensillum campaniformium of intercalary segment
Parent terms: is a dorso-lateral group terminal organ sensillum; is a campaniform sensillum
